Compound: nicotinamide
Organism: Homo sapiens
Source: DSigDB
Evidence: text mining of abstracts

Genes named with it (80):
- EGF (epidermal growth factor): PMID 24743373, 20051678, 24260156, 22507189, 23806155
- IL3 (interleukin 3): PMID 20482285, 20482285, 22763947, 20647743, 20962278, 23190353
- TSC1 (TSC complex subunit 1): PMID 23223984, 20169165, 20169165, 21511279, 23024800, 23922874
- BBS9 (Bardet-Biedl syndrome 9): PMID 21315915, 22115882, 21265114, 20369494, 22150438, 22611199
- NAPRT (nicotinate phosphoribosyltransferase): PMID 24204194, 22570471, 24403854, 24403854, 21742010
- FOXA2 (forkhead box A2): PMID 21684256, 20887097, 23996199, 22020533, 21855631
- TP53 (tumor protein p53): PMID 23318905, 22306819, 23363613, 22728882, 20171273, 24880902
- GINS1 (GINS complex subunit 1): PMID 22456698, 23278446, 23922935, 24025686, 23657807
- ST3GAL4 (ST3 beta-galactoside alpha-2,3-sialyltransferase 4): PMID 22642125, 22361889, 23897494, 24651718, 21144104, 22068111
- CSH1 (chorionic somatomammotropin hormone 1): PMID 23083076, 23578108, 24213853, 23888946, 21684256, 19961954
- RHO (rhodopsin): PMID 21179242, 23135526, 23274584, 23274583, 20725560, 23406761
- GPX1 (glutathione peroxidase 1): PMID 21789041, 21808586, 21414766, 20566448, 19857487, 21892612
- PARP2 (poly(ADP-ribose) polymerase 2): PMID 22293058, 23316926, 21870278, 22260203, 22260203, 24900770
- OPTN (optineurin): PMID 22543086, 23193692, 22731815, 23397947, 21414766, 20844277
- PDX1 (pancreatic and duodenal homeobox 1): PMID 21241390, 20692413, 20675613, 20827659, 20079600, 21740812
- REG3A (regenerating family member 3 alpha): PMID 22731815, 23880765, 22737915, 22849859, 21664407, 23147030
- LEP (leptin): PMID 22396207, 21227997, 21945934, 24628786, 24520544, 20370672
- FOXO1 (forkhead box O1): PMID 23479127, 22968147, 22968147, 24040102, 23657807
- MTRR (5-methyltetrahydrofolate-homocysteine methyltransferase reductase): PMID 21048403, 22926161, 23332101, 22377700, 22097960
- CBL (Cbl proto-oncogene): PMID 23806481, 20507276, 23296834, 23311358, 23155420, 23603572
- TAS2R62P (taste 2 receptor member 62, pseudogene): PMID 23984418, 21538059, 20471952, 24266457, 20078138, 20878669
- MTHFR (methylenetetrahydrofolate reductase): PMID 22926161, 25106483, 23612630, 23612630, 24040787, 22377700
- FAAH (fatty acid amide hydrolase): PMID 24215562, 23238438, 22609216, 22209002, 20065978, 22141465
- CASP3 (caspase 3): PMID 22160932, 22366428, 21131399, 22164206, 22566245, 22068111
- WDTC1 (WD and tetratricopeptide repeats 1): PMID 22731815, 22455589, 21664407, 23665021, 23036087, 21204526
- BDNF-AS (BDNF antisense RNA): PMID 21640168, 20736066, 23977941, 22490786, 23770283
- ALB (albumin): PMID 22439733, 19809862, 20051678, 25022008, 21741134, 22097200
- G6PC1 (glucose-6-phosphatase catalytic subunit 1): PMID 23043891, 20876576, 20876576, 23922917, 22846078, 20371877
- SIRT2 (sirtuin 2): PMID 21081478, 22281243, 20842312, 20842312, 24551254, 23840057
- TNFAIP1 (TNF alpha induced protein 1): PMID 21809126, 24655486, 24027653, 23889643, 24571382, 20164316
- MSC (musculin): PMID 23026628, 20304193, 20836700, 22020533, 20304194
- AKR1B1 (aldo-keto reductase family 1 member B): PMID 24327376, 21830202, 20471952, 24161942, 21084309, 21184752
- TRAPPC9 (trafficking protein particle complex subunit 9): PMID 21801476, 20158461, 23092114, 22680636, 22680636
- HBB (hemoglobin subunit beta): PMID 23776624, 22800637, 24452791, 23232585, 20605698, 22680636
- FOXO3 (forkhead box O3): PMID 22430142, 21414766, 20956937, 23022493, 24040102
- ATP8A2 (ATPase phospholipid transporting 8A2): PMID 20492562, 19484371, 23786616, 20722716, 22430142, 21517777
- TNF (tumor necrosis factor): PMID 24777188, 20110558, 22383705, 23397947, 20100935, 22934562
- NAMPT (nicotinamide phosphoribosyltransferase): PMID 23724078, 22922056, 22164495, 20506278, 23157963, 21517777
- CD40 (CD40 molecule): PMID 24022598, 23075766, 22717288, 23603572, 21255096
- CSN2 (casein beta): PMID 22232263, 22129885, 24477250, 20388249, 23700344, 21996044
- CX3CR1 (C-X3-C motif chemokine receptor 1): PMID 23140207, 23579074, 20962278, 24728004, 24305381
- DIANPH: PMID 22561310, 23485535, 21659763, 20854812, 24938412
- CYCS (cytochrome c, somatic): PMID 22160932, 21244098, 22407380, 23525928, 22718743, 24681750
- NDUFA5 (NADH:ubiquinone oxidoreductase subunit A5): PMID 20513431, 20650870, 21081478, 24731828, 22493485, 24759255
- INS (insulin): PMID 24071780, 20692413, 22919367, 20169165, 20827659, 23898209
- MPO (myeloperoxidase): PMID 24764203, 22934562, 24002160, 22490786, 20728477, 23735732
- CDCA7L (cell division cycle associated 7 like): PMID 23993410, 24556396, 24375592, 22249857, 23051753, 22206142
- SIRT1 (sirtuin 1): PMID 23588928, 22198152, 21549004, 23973402, 22835719, 24014410
- SOD2 (superoxide dismutase 2): PMID 23201401, 24171768, 21947960, 23786618, 24040102
- ISCU (iron-sulfur cluster assembly enzyme): PMID 22141465, 22141465, 23078523, 20430015, 20430015, 23933531
- BCL2 (BCL2 apoptosis regulator): PMID 23201401, 22407380, 23479127, 24728004, 22490786, 24151909
- TYR (tyrosinase): PMID 20043134, 21957050, 21843252, 20725554, 21348540, 23738040
- SIRT3 (sirtuin 3): PMID 23272146, 22835719, 24014410, 23840057, 23201401, 21390294
- PNPLA3 (patatin like domain 3, 1-acylglycerol-3-phosphate O-acyltransferase): PMID 24628786, 24520544, 20370672, 20632297, 19708766, 24314867
- SLC7A1 (solute carrier family 7 member 1): PMID 21789041, 21808586, 21414766, 22566245, 23237188, 22135519
- PDC (phosducin): PMID 23993410, 23898209, 24556396, 24375592, 24101382, 24309098
- SLC26A1 (solute carrier family 26 member 1): PMID 23891960, 22387379, 20526719, 21538647, 21538647, 24866129
- MAPK3 (mitogen-activated protein kinase 3): PMID 21163968, 21163968, 20647743, 21891976, 22112961
- ROS1 (ROS proto-oncogene 1, receptor tyrosine kinase): PMID 22306819, 20171273, 23534291, 22539844, 20005237, 21070851
- DDR2 (discoidin domain receptor tyrosine kinase 2): PMID 21963305, 22071291, 21652526, 21664407, 20864248
- PGAP1 (post-GPI attachment to proteins inositol deacylase 1): PMID 22863568, 21431168, 24721563, 22529956, 20640790, 23880765
- FOXC2 (forkhead box C2): PMID 20727352, 22387379, 23332101, 22053761, 23033175, 24866129
- HSD17B6 (hydroxysteroid 17-beta dehydrogenase 6): PMID 23954297, 20727352, 20572660, 20630857, 21084309, 21184752
- NEUROG3 (neurogenin 3): PMID 22143165, 22429991, 23271274, 22849859, 24375815, 24179609
- VIPR1 (vasoactive intestinal peptide receptor 1): PMID 21836078, 20803225, 24203696, 24203696, 22377700, 20701987
- APRT (adenine phosphoribosyltransferase): PMID 21483791, 23406661, 23665021, 23036087, 20645413, 20176146
- SOX17 (SRY-box transcription factor 17): PMID 21684256, 20887097, 23996199, 22020533, 21855631
- AGT (angiotensinogen): PMID 20369494, 20429690, 20429690, 23520167, 21118843
- NNMT (nicotinamide N-methyltransferase): PMID 22293058, 23435346, 23079201, 23868305, 23764850, 21352099
- FGF7 (fibroblast growth factor 7): PMID 20692413, 19758323, 21684256, 21684256, 20887097, 20887097
- LDHA (lactate dehydrogenase A): PMID 22499510, 24576110, 23454167, 20188745, 21507065, 20832266
- MTR (5-methyltetrahydrofolate-homocysteine methyltransferase): PMID 21048403, 23883695, 24286216, 20127580, 23768418, 22097960
- IL6 (interleukin 6): PMID 23059795, 22843899, 22843899, 20110558, 23397947, 20100935
- NSG1 (neuronal vesicle trafficking associated 1): PMID 21503886, 24213853, 21565980, 21479726, 21418712
- NEUROD1 (neuronal differentiation 1): PMID 20692413, 22111820, 20079600, 21740812, 24260156, 22737915
- VEGFA (vascular endothelial growth factor A): PMID 23453071, 23157963, 23157963, 21963305, 23135526, 20805126
- DECR1 (2,4-dienoyl-CoA reductase 1): PMID 24072704, 21206018, 22922383, 20080605, 22750861, 21830202
- AURKB (aurora kinase B): PMID 23889643, 20482285, 22187375, 21483791, 23313797, 21645504
- GCG (glucagon): PMID 23026628, 22374243, 21740812, 22187375, 22429991, 20304193
- DHFR (dihydrofolate reductase): PMID 22922383, 20080605, 21287995, 21123866, 21123866, 21206056
